# MIDAZOLAM HYDROCHLORIDE

Organism: Homo sapiens
Source: DGIdb

Targets (36):
- GABRA4 (gamma-aminobutyric acid type A receptor subunit alpha4): positive modulator; ChEMBL, TEND, TdgClinicalTrial
- UGT1A4 (UDP glucuronosyltransferase family 1 member A4): PharmGKB
- TSPO (translocator protein): TTD
- TNF (tumor necrosis factor): NCI
- PTH (parathyroid hormone): NCI
- GABRA1 (gamma-aminobutyric acid type A receptor subunit alpha1): positive modulator; ChEMBL, TEND, TdgClinicalTrial
- GABRA2 (gamma-aminobutyric acid type A receptor subunit alpha2): positive modulator; ChEMBL, TEND, TdgClinicalTrial
- GABRB3 (gamma-aminobutyric acid type A receptor subunit beta3): positive modulator; ChEMBL, TEND, TdgClinicalTrial
- GABRG2 (gamma-aminobutyric acid type A receptor subunit gamma2): positive modulator; ChEMBL, TEND, TdgClinicalTrial
- GABRQ (gamma-aminobutyric acid type A receptor subunit theta): positive modulator; ChEMBL, TEND, TdgClinicalTrial
- GABRB2 (gamma-aminobutyric acid type A receptor subunit beta2): positive modulator; ChEMBL, TEND, TdgClinicalTrial
- GABRA3 (gamma-aminobutyric acid type A receptor subunit alpha3): positive modulator; ChEMBL, TEND, TdgClinicalTrial
- CYP2B6 (cytochrome P450 family 2 subfamily B member 6): PharmGKB
- VDR (vitamin D receptor): PharmGKB
- GABRR1 (gamma-aminobutyric acid type A receptor subunit rho1): TEND, TdgClinicalTrial
- CREBBP (CREB binding lysine acetyltransferase): DTC
- GABRP (gamma-aminobutyric acid type A receptor subunit pi): positive modulator; ChEMBL, TEND, TdgClinicalTrial
- GABRA5 (gamma-aminobutyric acid type A receptor subunit alpha5): positive modulator; ChEMBL, TEND, TdgClinicalTrial
- CXCL8 (C-X-C motif chemokine ligand 8): NCI
- GABRE (gamma-aminobutyric acid type A receptor subunit epsilon): positive modulator; ChEMBL, TEND, TdgClinicalTrial
- GABRR3 (gamma-aminobutyric acid type A receptor subunit rho3): TEND, TdgClinicalTrial
- BRD2 (bromodomain containing 2): DTC
- GABRR2 (gamma-aminobutyric acid type A receptor subunit rho2): TEND, TdgClinicalTrial
- BRD4 (bromodomain containing 4): DTC
- AR (androgen receptor): DTC
- CYP3A4 (cytochrome P450 family 3 subfamily A member 4): PharmGKB
- GABRB1 (gamma-aminobutyric acid type A receptor subunit beta1): positive modulator; ChEMBL, TEND, TdgClinicalTrial
- GABRG3 (gamma-aminobutyric acid type A receptor subunit gamma3): positive modulator; ChEMBL, TEND, TdgClinicalTrial
- POR (cytochrome p450 oxidoreductase): PharmGKB
- BRD3 (bromodomain containing 3): DTC
- GABRA6 (gamma-aminobutyric acid type A receptor subunit alpha6): positive modulator; ChEMBL, TEND, TdgClinicalTrial
- BRDT (bromodomain testis associated): DTC
- GABRG1 (gamma-aminobutyric acid type A receptor subunit gamma1): positive modulator; ChEMBL, TEND, TdgClinicalTrial
- TGM2 (transglutaminase 2): NCI
- TPM3 (tropomyosin 3): NCI
- GABRD (gamma-aminobutyric acid type A receptor subunit delta): positive modulator; ChEMBL, TEND, TdgClinicalTrial
